fatty acid beta-oxidation
Xenopus tropicalis, Gene Ontology annotations

A fatty acid oxidation process that results in the complete oxidation of a long-chain fatty acid. Fatty acid beta-oxidation begins with the addition of coenzyme A to a fatty acid, and occurs by successive cycles of reactions during each of which the fatty acid is shortened by a two-carbon fragment removed as acetyl coenzyme A; the cycle continues until only two or three carbons remain (as acetyl-CoA or propionyl-CoA respectively).

Identifier: GO:0006635
Parent terms: is a fatty acid catabolic process; is a fatty acid oxidation
Child terms with annotated genes: fatty acid beta-oxidation using acyl-CoA dehydrogenase (8); fatty acid beta-oxidation using acyl-CoA oxidase (4)
Aspect: biological process
Evidence codes: IBA biological aspect of ancestor; IEA electronic annotation

Genes annotated directly: acts upstream of or within, IEA (11):
acadm acadvl acat1 acox1 acox2 acox3 acoxl cpt1a cpt1al cpt1b ech1

Genes annotated directly: acts upstream of or within, IEA | involved in, IBA (5):
- cpt2 (carnitine palmitoyltransferase 2)
- echs1 (enoyl-CoA hydratase, short chain, 1, mitochondrial)
- ehhadh (enoyl-CoA, hydratase/3-hydroxyacyl CoA dehydrogenase)
- hadha (hydroxyacyl-CoA dehydrogenase trifunctional multienzyme complex subunit alpha)
- hsd17b4 (hydroxysteroid (17-beta) dehydrogenase 4)

Genes annotated directly: involved in, IBA (15):
- abcd4 (ATP binding cassette subfamily D member 4)
- abcd2 (ATP binding cassette subfamily D member 2)
- eci2 (enoyl-CoA delta isomerase 2)
- hadhb (hydroxyacyl-CoA dehydrogenase trifunctional multienzyme complex subunit beta)
- abcd3 (ATP binding cassette subfamily D member 3)
- acaa1 (acetyl-CoA acyltransferase 1)
- eci1 (enoyl-CoA delta isomerase 1)
- abcd1 (ATP binding cassette subfamily D member 1)
- echdc1 (ethylmalonyl-CoA decarboxylase 1)
- decr1 (2,4-dienoyl-CoA reductase 1)
- eci3 (enoyl-CoA delta isomerase 3)
- echdc2 (enoyl-CoA hydratase domain containing 2)
- hadh (hydroxyacyl-CoA dehydrogenase)
- auh (AU RNA binding protein/enoyl-CoA hydratase)
- acaa2 (acetyl-CoA acyltransferase 2)

Further genes annotated to more specific terms (7):
- acads (acyl-CoA dehydrogenase short chain)
- etfb (electron transfer flavoprotein subunit beta)
- etfa (electron transfer flavoprotein subunit alpha)
- gcdh (glutaryl-CoA dehydrogenase)
- acad11 (acyl-CoA dehydrogenase family member 11)
- acadl (acyl-CoA dehydrogenase long chain)
- MGC147631 (acyl-CoA dehydrogenase (3J649))
